microRNA set: negative regulation of glycolytic process (GO:0045820)
Species: Homo sapiens
Database: miEAA, GO Annotations indirect mature

microRNAs (201):
hsa-let-7b-5p hsa-miR-1-3p hsa-miR-103a-3p hsa-miR-10b-5p hsa-miR-122-3p hsa-miR-1233-5p hsa-miR-124-3p hsa-miR-1247-3p hsa-miR-1249-5p hsa-miR-125a-3p hsa-miR-125a-5p hsa-miR-128-3p hsa-miR-1285-5p hsa-miR-129-5p hsa-miR-1301-3p hsa-miR-1304-3p hsa-miR-1305 hsa-miR-1306-5p hsa-miR-130a-3p hsa-miR-130b-3p hsa-miR-130b-5p hsa-miR-140-5p hsa-miR-141-3p hsa-miR-149-5p hsa-miR-15a-5p
hsa-miR-15b-3p hsa-miR-15b-5p hsa-miR-16-5p hsa-miR-1827 hsa-miR-188-5p hsa-miR-1910-3p hsa-miR-193a-3p hsa-miR-193b-3p hsa-miR-195-5p hsa-miR-196b-5p hsa-miR-1972 hsa-miR-1976 hsa-miR-19a-3p hsa-miR-19b-3p hsa-miR-204-5p hsa-miR-205-3p hsa-miR-206 hsa-miR-21-5p hsa-miR-211-5p hsa-miR-216a-3p hsa-miR-218-5p hsa-miR-219b-3p hsa-miR-22-3p hsa-miR-24-3p hsa-miR-2467-3p
hsa-miR-25-3p hsa-miR-26b-5p hsa-miR-27a-5p hsa-miR-29b-3p hsa-miR-302b-3p hsa-miR-302f hsa-miR-30c-1-3p hsa-miR-30c-2-3p hsa-miR-30c-5p hsa-miR-3149 hsa-miR-3190-5p hsa-miR-32-5p hsa-miR-320a-3p hsa-miR-335-3p hsa-miR-335-5p hsa-miR-33a-5p hsa-miR-34a-3p hsa-miR-34a-5p hsa-miR-34c-5p hsa-miR-3606-3p hsa-miR-3612 hsa-miR-3614-5p hsa-miR-363-3p hsa-miR-367-3p hsa-miR-3671
hsa-miR-3681-3p hsa-miR-3689d hsa-miR-377-5p hsa-miR-381-3p hsa-miR-3915 hsa-miR-3925-3p hsa-miR-3926 hsa-miR-3928-3p hsa-miR-3942-3p hsa-miR-3942-5p hsa-miR-409-3p hsa-miR-424-5p hsa-miR-4257 hsa-miR-4269 hsa-miR-4279 hsa-miR-4282 hsa-miR-4284 hsa-miR-4325 hsa-miR-4426 hsa-miR-4433a-3p hsa-miR-4436b-5p hsa-miR-455-3p hsa-miR-4635 hsa-miR-4640-5p hsa-miR-4642
hsa-miR-4645-5p hsa-miR-4647 hsa-miR-4651 hsa-miR-4662b hsa-miR-4668-3p hsa-miR-4668-5p hsa-miR-4673 hsa-miR-4686 hsa-miR-4695-5p hsa-miR-4698 hsa-miR-4699-5p hsa-miR-4703-5p hsa-miR-4709-3p hsa-miR-4714-3p hsa-miR-4722-3p hsa-miR-4722-5p hsa-miR-4726-5p hsa-miR-4740-3p hsa-miR-4751 hsa-miR-4753-3p hsa-miR-4755-3p hsa-miR-4768-3p hsa-miR-4779 hsa-miR-484 hsa-miR-488-3p
hsa-miR-491-5p hsa-miR-497-5p hsa-miR-498-5p hsa-miR-5006-5p hsa-miR-508-5p hsa-miR-513a-3p hsa-miR-513c-3p hsa-miR-515-5p hsa-miR-5197-5p hsa-miR-519c-3p hsa-miR-519d-3p hsa-miR-519e-5p hsa-miR-548d-5p hsa-miR-548s hsa-miR-548u hsa-miR-5582-5p hsa-miR-5692a hsa-miR-5693 hsa-miR-587 hsa-miR-605-5p hsa-miR-607 hsa-miR-6077 hsa-miR-608 hsa-miR-6086 hsa-miR-6089
hsa-miR-6134 hsa-miR-615-3p hsa-miR-627-3p hsa-miR-629-3p hsa-miR-6499-3p hsa-miR-650 hsa-miR-6500-3p hsa-miR-6511a-5p hsa-miR-6516-5p hsa-miR-653-5p hsa-miR-665 hsa-miR-6715b-5p hsa-miR-6727-3p hsa-miR-6731-5p hsa-miR-6747-3p hsa-miR-675-5p hsa-miR-6755-3p hsa-miR-6756-5p hsa-miR-6757-5p hsa-miR-6766-5p hsa-miR-6778-5p hsa-miR-6788-5p hsa-miR-6797-5p hsa-miR-6807-5p hsa-miR-6808-5p
hsa-miR-6832-3p hsa-miR-6838-5p hsa-miR-6840-3p hsa-miR-6847-5p hsa-miR-6851-5p hsa-miR-6866-3p hsa-miR-6870-3p hsa-miR-6878-5p hsa-miR-6880-5p hsa-miR-6893-5p hsa-miR-6895-5p hsa-miR-7-5p hsa-miR-7161-5p hsa-miR-766-3p hsa-miR-7703 hsa-miR-7847-3p hsa-miR-8063 hsa-miR-8085 hsa-miR-8485 hsa-miR-9-3p hsa-miR-9-5p hsa-miR-92a-3p hsa-miR-92b-3p hsa-miR-937-3p hsa-miR-940
hsa-miR-95-5p
